Organism: Homo sapiens
Source: Enrichr library Virus-Host PPI P-HIPSTer 2020
Set type: human proteins that interact, or are predicted to interact, with a virus or viral protein
Resource: http://phipster.org/

Genes (345):
PSG2, SRC, ULBP3, TARS1, LILRB2, KRAS, SIRPA, LYZL2, TREM2, COCH, RAP1A, LYZL4, CSNK2A1, KIR2DS3, IGSF9, LILRB5, ULBP1, VSTM2L, LY6G6F, PDE4D, HRAS, COL22A1, CEACAM18, SIGLEC16, PSMD4,
IGSF3, DIRAS3, TARM1, FN1, TMIGD2, SIGLEC1, CEACAM19, FGFRL1, KIR2DS5, HAVCR1, LIFR, CDC42, YWHAQ, SIRPG, KIR2DL2, SPACA5, HLA-B, PTPRJ, THPO, CD83, RAB9B, HMCN2, LSAMP, CADM1, ITGA4,
ISG15, VSTM4, TRGV3, PIK3R1, MUSK, CD2, CD300C, TRBC2, CD226, ITGA1, IGSF6, ROR2, UBC, FMNL1, TAPBPL, RAB13, UBQLN4, FCRLA, SMAD3, NPTN, SPAM1, GPA33, CEACAM16, KIR2DL3, INTS6L,
HAPLN1, TREML4, CRLF2, MPZL1, RAD23B, CD4, HLA-G, LYZL1, PSG8, SIGLEC15, INSR, COL6A5, PSG11, SIRPD, RASL12, FLT1, VSIG4, HEPACAM, CADM3, SQSTM1, TRGC1, IGF1R, ELAVL1, ICOSLG, MILR1,
RABL2B, ITIH4, SPTBN2, RHOH, TIMD4, CD101, NCAN, YWHAZ, PRNP, ALPK3, VWA2, HLA-DMA, SRPK2, SDK2, REM2, VSIG2, BSG, IZUMO1, NECTIN1, CADM4, VEGFB, THY1, CLCN5, VWA1, KAZALD1,
DAAM1, KDR, HLA-DRB1, PGF, MPZ, BTN3A1, PFAS, CD300LD, CEACAM21, PILRA, KIR3DS1, KIR3DP1, KIR2DS2, FGFR4, IGSF8, EP300, COL6A1, PILRB, PFDN4, WASF1, IGSF1, FCMR, VSIG1, ARHGEF4, RAET1E,
NECTIN3, PTPRB, PLAUR, VCPIP1, STAT1, ILDR1, VEGFA, TRGC2, MGMT, CD244, CD200R1, CD200, RALA, BAG3, UQCRFS1P1, RAET1G, MSN, VSTM5, ITGA10, JAM3, RAP1B, F3, CLMP, NCR2, DCC,
STAT3, BTN3A2, SPACA3, HYAL2, SCN3B, CXADR, KIR2DS1, BCAM, CD200R1L, MYBPHL, LAIR2, FGFR1, HLA-DQB2, SUMO1, SIGLEC8, CD79A, VCAM1, RAPH1, UBD, SLAMF7, SLAMF6, BTN2A2, YWHAB, COL21A1, CD3E,
HLA-C, NRG1, ATP1B1, CALR, HYAL4, BTNL10P, CD79B, VCP, RAB7A, IGSF11, FCAMR, YWHAG, DTX3, CD8A, CD8B, ATM, A8MT79, NEGR1, ADRB2, VARS1, TMIGD1, CACNA2D4, ALPK2, LILRB3, NECTIN4,
VSIG8, B2M, CEACAM1, MXRA8, ESR1, YWHAE, KIR2DL5B, GRB2, ARHGEF11, MT-CO2, CD40LG, VSTM2B, VSIG10, HYAL3, TTN, CD7, CEACAM4, ROBO1, FASLG, ITGAD, CD80, MPZL3, IFNGR1, JAM2, CD300A,
SCN4B, MATN1, KIR2DL1, PSG7, CTLA4, FLT4, TRB, ARRB2, PHKG1, IL40, CLCN3, SIRPB2, ERBB3, TREML2, CD300E, EZR, TRBV12-3, PCSK9, CADM2, IGFBP7, ULBP2, TP53, IL1RAPL1, IL6ST, TNFRSF10B,
SIRPB1, SFN, HLA-H, YWHAH, Q6P2N6, CD300LG, CRTAM, PTGFRN, SIGLEC6, LILRB4, VIT, HLA-F, SIGLEC11, HAPLN2, NCR1, CLCN4, EVL, MAG, PDGFRL, LYZ, TAP2, PDCD1, NPM1, EGFR, VPREB3,
TRDC, SUMO2, APP, LILRB1, LRRC24, NEDD8, BRCA1, MOG, HLA-DRB3, COL6A3, RAET1L, KIR3DL2, EPHA5, NRG2, SCN2B, ICOS, KALRN, DIAPH1, TIGIT, ESAM, NECTIN2, PSG5, STMN4, HLA-A, MATN4,
TRA, SLAMF8, MPZL2, HAPLN4, CD274, PDGFRB, VSTM1, IL1R2, MATN3, HHLA2, HSPA4, CEACAM6, ITGA2, CLCN7, CLCN2, SLAMF9, RASEF, COL6A6, CDK2, VWF

Set: Human mastadenovirus A E3 CR1-beta1
